Organism: Sus scrofa
Source: Gene Ontology annotations
Aspect: molecular function
Evidence codes: IEA electronic annotation

Genes annotated directly (1):
- HSD11B1 (hydroxysteroid 11-beta dehydrogenase 1): enables, IEA

GO term: 7-beta-hydroxysteroid dehydrogenase (NADP+) activity
Catalysis of the reaction: a 7-beta-hydroxysteroid + NADP+ = a 7-oxosteroid + NADPH + H+.
Identifier: GO:0047022
Parent terms: is a steroid dehydrogenase activity, acting on the CH-OH group of donors, NAD or NADP as acceptor
